# HOXB2 (homeobox B2)

Organism: Homo sapiens
Source: ChEA3 tissue library, hematopoietic
Content: genes co-expressed with the factor in samples of this tissue

Co-expressed genes (300):
HOXB3, SPATC1L, COL4A5, HOXB1, GAL3ST2, HOXB9, RPS7, HOXB8, RPS20, VIM, SNCG, SYT14P1, HOXB6, HOXB4, PFDN6, DSCR8, MBOAT7, KRT17P2, USP20, DSCR4, TMUB1, CHPF2, HBZ, S100A1, REEP6,
RPL23AP60, MAPK15, MIMS3P, MGAT4B, NKX2-3, ATF3, VENTXP3, PAGE5, ETS2, ZNF768, ZNF598, SPNS2, CSAG1, SDF4, KRT17P6, RPL10A, GNA15, TMEM247, SPRR2D, EN1, ADAMTS14, PAGE2, FMR1NB, PPDPF, CCDC106,
PPAN-P2RY11, FBRS, TAGLN2, MAGEA2B, RPS2P5, TNNI3, RP11-196G11.1, SNAPC2, RHOXF2, EMP3, LMNA, GAGE1, INO80E, FURIN, SLC4A2, TGFB1, CSAG3, RALGDS, ERF, PLEKHM2, UBALD1, ANXA1, PIM1, AKT1, CFAP95,
DVL1, FXYD1, ATN1, H1-10, LZTS2, CCDC116, ADAMTSL4, MAP7D1, KCNK5, BCL2L2, MTND4P17, ELF4, CPXM1, EMD, TRAF4, BCL2L12, PTP4A3, MCL1, RPL11, AC006538.4, MAGEA6, MAGEB2, KDM5C, ACTN4, RP11-622O11.5,
ACTR1B, RPL28, RPL12, SF3A2, ZDHHC8, UNC13D, DCAF15, HBE1, NFKBIL1, VCX, TBC1D9B, NELFB, ANAPC2, NOTUM, CTU2, ATXN2L, HSF1, INPPL1, LRFN4, RP11-702C7.1, PKN1, XAGE3, ADGRE5, PIEZO1, FDXR,
HNRNPL, CCDC188, IFFO2, MTA1, LENG8, RPL10, TNFRSF4, MAFG, IER2, VENTXP5, NAA11, HDAC10, FOXD3, CARD9, CREG1, PCSK4, CLIP2, NOP53, SCAF1, PKD1P1, KLF13, SESN2, PNPLA2, PRRC2A, TLE5,
FGFRL1, KLF16, HHEX, RPS23, RALY, RPL23AP24, MIDN, CT55, RAC3, ELK1, PEX14, PRR7, CLIC1, F11R, SMIM17, SKI, MTSS2, CORO1B, ST3GAL4, HMGA1, KLK1, ZNF512B, RPS2, PPDPFL, ARHGEF2,
TRGV6, RING1, TSC22D4, FGF10, TRAF7, RP11-488L18.4, ATP6AP1, GRIK5, EIF4H, ZNF777, SCYL1, BAG6, HEPH, RAB35, HOXB5, RPS16, PAGE1, DLG4, ACADVL, NFIX, YDJC, RP11-19P22.10, REXO1, DLST, SLC38A10,
ZNF185, FSCN1, ACADS, HOXA9, CAPN1, IQSEC2, SERTAD2, SPATA2L, RPS24, ZNF219, DUSP8P1, MYRF, RP11-1212A22.1, RP11-5A19.5, KRT17P1, PPP6R1, MAGEC2, SPN, RNF220, RBM42, PER1, ICAM5, DYNLRB1, LTBP4, FZR1,
KISS1R, IGHD2-2, CTD-2272G21.1, RHPN1, SPDYC, TPT1, RAB5C, RPL22, MAGEC1, CLCN7, YKT6, UBE2M, RPL32, GRINA, CIC, PTPN23, TMEM259, ARFGAP1, GJD3, SYNGAP1, CTXN1, SIRT6, R3HDM4, LDLRAD2, RPL23AP42,
UBE2S, SPINDOC, FBXL19, TMEM129, PHLDA1, BAHCC1, ARHGDIA, EEF2, KLF6, DPP7, HSPB1, OPLAH, ATXN7L3, PBX2, ZYX, CD164L2, SLC26A1, PPP1R15A, CCDC71L, PPM1F, CAPN15, SSX2B, AP1S1, NFE2L1, PNPLA6,
LZTR1, CBARP, MED15, G6PD, MAGEA9B, KSR1, GANAB, NDOR1, GTF2H4, GBX2, RP11-30H9.1, FOXL2, NCOR2, ECI1, NHERF2, U2AF2, VAT1, NACC1, RPS8, ARVCF, IRX5, GSK3A, IGHD3-10, RPL37, CKS1BP6
